microRNA set: positive regulation of voltage-gated potassium channel activity (GO:1903818)
Species: Rattus norvegicus
Database: miEAA, GO Annotations indirect mature

microRNAs (2):
- rno-miR-133a-3p
- rno-miR-9a-3p
